# neurodevelopmental disorder with involuntary movements

Organism: Rattus norvegicus
Source: Rat Genome Database disease ontology annotations
Evidence codes: ISO sequence orthology; ISS sequence or structural similarity

A movement disease characterized by delayed psychomotor development and infantile or childhood onset of hyperkinetic involuntary movements, including chorea and athetosis that has material basis in heterozygous mutation of the GNAO1 gene on chromosome 16q13.

Genes annotated directly (2):
- Gnao1 (G protein subunit alpha o1): ISO from OMIM; ISO from ClinVar PMID:23993195; ISS from MouseDO
- Lmbrd2 (LMBR1 domain containing 2): ISO from ClinVar PMID:25741868

Identifier: DOID:0112276
Synonyms: NEDIM
Parent terms: is a autosomal dominant disease; is a movement disease; is a Neurodevelopmental Disorders
